Disease: myotonic disease
Species: Rattus norvegicus
Database: Rat Genome Database disease ontology annotations
Description: A muscular dystrophy that is characterized by progressive muscle wasting and weakness.
Identifier: DOID:450
Synonyms: myotonic disorder; myotonic disorders; myotonic myopathies; myotonic myopathy
Parent terms: is a muscular disease; is a muscular dystrophy
Child terms with annotated genes: myotonic dystrophy type 2 (1); paramyotonia congenita of Von Eulenburg (1); myotonic dystrophy type 1 (5); myotonia congenita (3)
Evidence codes: ISO sequence orthology; ISS sequence or structural similarity

Genes annotated directly (6):
- Cnbp (CCHC-type zinc finger, nucleic acid binding protein): ISO from CTD
- Dmpk (DM1 protein kinase): ISO from CTD PMID:24039817
- Mbnl1 (muscleblind-like splicing regulator 1): ISS from MouseDO
- Nkx2-5 (NK2 homeobox 5): ISO from CTD PMID:18084293
- Scn4a (sodium voltage-gated channel alpha subunit 4): ISO from CTD; ISO from ClinVar PMID:10682917
- Stau1 (staufen double-stranded RNA binding protein 1): ISO from CTD PMID:27030674

Further genes annotated to more specific terms (6):
Clcn1, Hmgn2, Ldb3, Myh7, Pitx2, Rbfox2
